regulation of erythrocyte differentiation (GO:0045646)
Rattus norvegicus, miEAA, GO Annotations indirect mature

microRNAs (1):
- rno-miR-129-5p
